Organism: Schizosaccharomyces pombe
Source: Gene Ontology annotations
Aspect: biological process
Evidence codes: IBA biological aspect of ancestor; IC inferred by curator; IEA electronic annotation

Genes annotated directly (3):
- oar2 (3-oxoacyl-): involved in, IC
- lip5 (lipoic acid synthetase Lip5): involved in, IEA; IBA
- lip2 (lipoate-protein ligase): involved in, IC

GO term: lipoate biosynthetic process
The chemical reactions and pathways resulting in the formation of lipoate, 1,2-dithiolane-3-pentanoate, the anion derived from lipoic acid.
Identifier: GO:0009107
Synonyms: lipoate anabolism; lipoate biosynthesis; lipoate formation; lipoate synthesis; lipoic acid anabolism; lipoic acid biosynthesis
Parent terms: is a fatty acid biosynthetic process; is a lipoate metabolic process; is a sulfur compound biosynthetic process
